# mitotic intra-S DNA damage checkpoint signaling

Organism: Dictyostelium discoideum
Source: Gene Ontology annotations
Aspect: biological process
Evidence codes: IBA biological aspect of ancestor

A mitotic cell cycle checkpoint that slows DNA synthesis in response to DNA damage by the prevention of new origin firing and the stabilization of slow replication fork progression.

Genes annotated directly: involved in, IBA (9):
DDB_G0268216, DDB_G0284387, hus1, rad9, DDB_G0284175, DDB_G0284227, mus81, DDB_G0284139, rad17

Identifier: GO:0031573
Synonyms: intra-S DNA damage checkpoint; mitotic intra-S DNA damage checkpoint; signal transduction involved in intra-S DNA damage checkpoint
Parent terms: is a mitotic DNA damage checkpoint signaling
